MP_ABNORMAL_PLACENTA_INTERVILLOUS_MATERNAL_LACUNAE_MORPHOLOGY
Mus musculus, MSigDB 2026.2.Mm, Mammalian Phenotype Ontology

any structural anomaly of the spaces of the placenta occupied by maternal blood, into which the fetal labyrinth villi project

Exact source: MP:0011525

Members (12):
- Ccdc8 (coiled-coil domain containing 8)
- Mecr (mitochondrial trans-2-enoyl-CoA reductase)
- Adm (adrenomedullin)
- Usp22 (ubiquitin specific peptidase 22)
- Adgrg6 (adhesion G protein-coupled receptor G6)
- Gcm1 (glial cells missing homolog 1)
- Myh9 (myosin, heavy polypeptide 9, non-muscle)
- Llgl2 (LLGL2 scribble cell polarity complex component)
- Gjb3 (gap junction protein, beta 3)
- Fubp1 (far upstream element (FUSE) binding protein 1)
- Colgalt1 (collagen beta(1-O)galactosyltransferase 1)
- Tgif1 (TGFB-induced factor homeobox 1)
